hemochromatosis
Homo sapiens, Harmonizome dataset GeneRIF Biological Term Annotations

Set type: biological term
Association: gene-biological term associations from literature-supported statements describing functions of genes
Measurement: association by literature curation

Genes (34):
- FTH1 (ferritin heavy chain 1)
- ALAS2 (5'-aminolevulinate synthase 2)
- CP (ceruloplasmin)
- BMP2 (bone morphogenetic protein 2)
- UBE2D1 (ubiquitin conjugating enzyme E2 D1)
- SMAD6 (SMAD family member 6)
- TLR4 (toll like receptor 4)
- MPO (myeloperoxidase)
- GAST (gastrin)
- PNPLA3 (patatin like domain 3, 1-acylglycerol-3-phosphate O-acyltransferase)
- SLC40A1 (solute carrier family 40 member 1)
- CCL2 (C-C motif chemokine ligand 2)
- ACO1 (aconitase 1)
- FTL (ferritin light chain)
- GDF15 (growth differentiation factor 15)
- TFR2 (transferrin receptor 2)
- SLC11A2 (solute carrier family 11 member 2)
- HLA-B (major histocompatibility complex, class I, B)
- IREB2 (iron responsive element binding protein 2)
- HFE (homeostatic iron regulator)
- APOE (apolipoprotein E)
- TMPRSS6 (transmembrane serine protease 6)
- UGT1A1 (UDP glucuronosyltransferase family 1 member A1)
- PON1 (paraoxonase 1)
- CYBRD1 (cytochrome b reductase 1)
- HAMP (hepcidin antimicrobial peptide)
- HJV (hemojuvelin BMP co-receptor)
- KRT8 (keratin 8)
- PCSK7 (proprotein convertase subtilisin/kexin type 7)
- SMAD7 (SMAD family member 7)
- HLA-A (major histocompatibility complex, class I, A)
- TFRC (transferrin receptor)
- KRT18 (keratin 18)
- TF (transferrin)
